# lacrimal canaliculus

Organism: Mus musculus
Source: Alliance of Genome Resources curated wild-type expression
Aspect: anatomical structure

Genes expressed here (2):
- Prickle1 (prickle planar cell polarity protein 1): (TS22, knock-in reporter) PMID:33141892
- Cdh1 (cadherin 1): (TS28, immunohistochemistry) PMID:33141892

Identifier: EMAPA:37624
Parent terms: part of lacrimal apparatus
Child terms with annotated genes: inferior lacrimal canaliculus (1); superior lacrimal canaliculus (1)
